Organism: Caenorhabditis elegans
Source: ChIP-Atlas target genes
Method: ChIP-seq peaks within 1 kb of the transcription start site, averaged over public experiments; at most 1,000 genes are listed

Genes ranked by mean peak score (1000):
tasp-1, rnf-113, K01G5.10, cdc-48.1, rpl-3, rpl-35, eelo-2, rpl-15, K11H12.8, K11H12.1, rpl-18A, Y17G9B.5, cyc-2.1, ins-39, fbxb-58, T27A8.7, ska-3, rps-12, set-21, rpl-7A, C06A1.6, spcs-3, K12H4.5, K12H4.3, cox-5A,
rps-28, Y41D4B.4, rps-20, ekl-4, cnk-1, rps-3A, ifet-1, tra-3, dld-1, nspg-9, frm-5.2, iff-2, F54C9.14, puf-9, atat-2, sec-61.G, F32D8.13, W09C5.12, mig-5, cct-1, Y39B6A.43, rpl-12, lin-54, set-16, drr-2,
ZK1248.17, H41C03.3, serp-1.1, gmps-1, cap-2, egg-5, F32D8.7, mog-4, cct-8, Y55F3AR.2, ntl-11, rps-19, hsr-9, ttc-7, ddp-1, rpl-11.2, tag-340, nhl-2, K12H4.6, prp-19, emb-1, K10D2.5, mcrs-1, atp-1, gpap-1,
scpr-1, his-37, C50F4.6, cox-6B, nduc-2, Y71H2AM.20, wapl-1, htz-1, rps-23, dpm-3, rpn-3, hsp-110, eif-3.C, sco-1, C01F1.6, egl-30, C53H9.4, fbxl-2, mrpl-28, bag-1, eel-1, eef-2, clsp-1, Y87G2A.18, Y87G2A.1,
rbc-2, ndua-8, Y54F10AM.15, fust-1, nrde-2, atad-3, top-2, npp-3, snr-4, rpl-37A, bop-1, ndk-1, cert-1, cbp-1, B0205.9, rps-15, F36A2.9, cmtr-1, wip-1, larp-1, trap-3, sec-61.B, abcf-2, T27E9.2, mrps-7,
Y57G11C.3, rab-7, mex-1, W03C9.5, tba-1, cox-5B, nra-2, lin-53, hat-1, M03C11.3, ntl-2.1, prp-8, bath-42, rsl-24D1, rfc-4, eef-1A.1, sqd-1, supr-1, dnj-28, rab-18, par-2, kbp-4, Y25C1A.8, vig-1, lam-1,
W03F8.4, smu-1, jtr-1, Y77E11A.7, pdhk-2, rpl-22, ify-1, Y80D4G.2, icd-2, pinn-1, Y94H6A.3, smr-1, rml-4, fbxa-90, efl-1, C26H9A.3, pfd-1, F01G4.6, Y39E4B.6, mdt-19, apb-1, lin-9, vps-39, rps-15A, polh-1,
sri-5, rsr-1, rps-16, rbd-1, mut-15, fib-1, T23F6.3, rpa-2, pqn-59, C55C3.8, T26A8.4, pdtf-1, cpsf-1, hsp-90, C47E8.4, C47E8.11, tim-1, Y75B8A.23, dnj-9, K08F11.1, C34C12.8, cept-2, haf-3, F57A10.2, dnsn-1,
C24H12.4, clec-9, F48A11.4, pqn-51, K11D12.14, mrck-1, rpb-11, pqn-70, W01G7.4, hsp-60, Y22D7AL.10, F39E9.14, plrg-1, dnj-13, F54D5.9, vha-12, snb-1, Y62E10A.3, hsp-3, C15H9.5, swp-1, rpl-23, hyls-1, hpo-9, nhr-47,
dnj-19, hex-3, fbxb-85, tmie-1, set-26, tsr-2, rps-24, eef-1B.1, aco-2, Y59A8B.24, Y105C5A.1272, Y105C5A.1268, pkhm-2, ubq-2, frg-1, ZK1010.2, F44E7.4, wwp-1, ZC506.1, sas-5, piit-1, rpl-41.2, rpl-41.1, gnrr-1, Y62F5A.12,
attf-2, F09G2.2, eef-1G, ctf-4, dpy-23, fau-1, rpl-39, C26F1.3, zfp-3, unc-119, sms-2, Y57G11C.8, fdx-2, F17E5.2, hsp-1, epn-1, wrt-5, pcn-1, bet-2, tre-1, dad-1, ztf-7, mek-5, C37A2.8, cpt-2,
C08F8.9, vps-22, C27F2.9, tba-2, C47B2.2, cup-14, ndub-8, C26B2.7, atp-3, F27C1.2, arr-1, sec-15, C28G1.2, nlp-4, F59C6.18, sec-24.1, rcat-1, vha-8, C17H12.2, Y53F4B.9, Y53F4B.11, rps-21, fipr-17, eef-1A.2, Y48A6B.3,
lig-4, akap-17A, clk-2, C07H6.2, rpl-31, sac-2, unc-16, glit-1, dnj-14, ZK1098.12, aipl-1, enee-1, mrpl-55, tomm-20, H05C05.2, vps-32.1, icd-1, C56C10.7, hrpu-2, F08G2.5, meic-1, lsy-13, gtsf-1, cdk-7, C04A11.5,
col-72, T10B5.3, hrpa-1, hpr-17, F32A11.1, set-4, agt-2, F09E5.3, sor-3, rpl-5, col-38, rpl-13A, lias-1, pafo-1, pabp-2, marc-3, vps-72, C17E4.11, C14A11.9, bmy-1, F09E5.11, clec-196, cyn-3, wdr-46, vha-1,
sqv-3, tmem-107, rsp-2, rsp-1, rps-26, hsp-12.3, F38E11.9, nhr-142, F44E7.9, R11.4, lin-23, npp-8, eif-3.B, hmgs-1, F25B4.4, Y73F8A.26, F59A6.11, trap-2, tag-281, tag-280, ile-2, pir-2, mfsd-13.1, imb-1, ints-8,
tub-2, Y71G12A.5, srpa-68, srh-16, rbm-39, atg-3, rps-10, tmem-39, asb-2, mtm-3, drap-1, misc-1, T07A9.14, B0432.10, cebp-1, rps-4, Y43B11AR.3, Y39G8B.2, F09E5.8, ccar-1, nduf-2.2, dlc-1, pole-3, wve-1, R06C1.4,
phm-2, M02F4.2, nduf-11, thoc-7, rpl-29, B0513.4, rpl-35A, farl-11, vha-15, rpl-36A, nuo-1, nbs-1, C09H10.4, K11D2.4, lin-7, Y54G11A.9, Y54G11A.17, elof-1, cct-6, alh-9, pola-1, mrps-21, jmjd-1.2, Y47D3A.1, F29B9.11,
pgap-1, ima-1, dvc-1, clu-1, prp-40, otub-2, rab-5, nmat-2, snt-2, rps-29, tmed-10, swsn-3, trf-2, syf-2, K04G7.1, usp-4, unc-108, nhr-255, spc-1, rps-27A, wshc-2, W02D3.4, W02D3.13, dnj-11, F38A5.2,
T13C5.6, C14F11.7, atp-2, C34E10.12, C34E10.10, zip-2, sec-3, rpl-6, gldi-8, rpl-4, B0041.8, unc-85, sucl-1, tos-1, mes-2, Y53C12A.6, sym-4, rpl-28, mrpl-49, mev-1, ced-9, T07C4.12, zfyv-19, K08D8.6, mrpl-45,
Y119D3B.12, rsp-6, C33H5.13, T24D8.6, kin-19, K08D8.1, spd-5, npp-6, prel-3, C18B12.4, rpl-38, ppm-1.A, szy-20, C18E9.5, T07F10.3, malt-1, ceh-38, unc-115, cct-7, T10B5.4, ndab-2, zwl-1, dot-1.1, brc-1, acs-19,
tbc-14, snr-6, Y49E10.16, gex-3, taf-12, epg-7, atf-6, vps-25, rpsa-1, rbg-3, B0393.8, col-181, mans-3, lin-36, algn-5, Y45G5AM.9, mdt-26, maa-1, C18D11.3, B0511.11, mec-6, sdha-1, spcs-2, mrg-1, sti-1,
klp-6, cdc-6, acin-1, rps-17, metl-1, ngat-1, rpl-18, F16B12.6, C04A2.15, cyc-1, F58D5.5, rpl-7, rab-11.1, mai-2, spas-1, sre-47, mrpl-15, F46H5.2, eif-3.E, B0511.17, let-70, klc-1, atg-7, rps-27, picd-1,
snx-13, snr-1, npp-18, gst-27, gst-26, ahsa-1, F02C12.3, C01G10.7, hsp-6, C37H5.5, rpl-14, vdac-1, R05G6.5, rae-1, mif-3, F13G3.10, spin-4, rsp-3, T28B8.1, zip-4, nol-58, hst-2, ash-2, nosr-1, mrpl-12,
Y39A1A.22, Y39A1A.21, Y39A1A.20, B0546.4, ubc-6, jhdm-1, aka-1, ubql-1, pdi-3, rps-13, nfx-1, uggt-1, C27C12.4, C27C12.1, Y17G7B.18, F13H8.2, ears-2, uncp-18, twk-5, phip-1, cids-2, Y57G11C.22, rpn-11, K07D4.2, F36A2.7,
his-24, srz-32, simr-1, C06A5.3, atx-2, ecps-1, C33A12.4, C33A12.3, mdh-2, F20H11.4, cnnm-2, cgh-1, R04E5.9, C07H6.9, vps-60, F41E6.15, wee-1.3, Y53C12A.11, unc-14, ins-13, klp-18, hrpk-1, cogc-2, sec-6, trm-2A,
set-25, mrps-28, mcm-3AP, ift-43, fut-3, klp-13, eat-16, Y18D10A.4, ubxn-2, pph-4.1, Y75B8A.31, tag-65, ccz-1, pcyt-2.1, hrpu-1, rme-4, chmp-7, nbet-1, Y59E9AL.36, npp-14, cel-1, Y41D4A.6, Y41D4A.4, lin-66, apa-2,
elb-1, Y41C4A.9, Y41C4A.11, ubc-7, chaf-2, Y71G12B.30, pfd-3, col-85, snrp-3, xbp-1, rsp-4, rplp-1, phb-1, ndx-6, rpl-27A, imp-2, enpl-1, fbxa-75, tag-30, rpl-10a, let-92, ech-2, Y71F9AL.9, F48G7.4, F53C11.5,
mak-2, miz-1, rpl-9, lpd-7, spk-1, rheb-1, B0464.9, W05H12.4, C01A2.1, snrp-40.1, pcaf-1, F08G12.3, imb-3, ccdc-12, Y69A2AR.18, rpl-17, aps-3, Y48G8AL.7, ruvb-2, T22D1.18, gob-1, eif-3.J, pde-12, cap-1, citk-1,
D2024.5, D2024.4, sap-140, ima-2, mrp-2, mif-4, lin-46, ipla-6, R186.8, R186.3, hel-1, C26D10.4, cye-1, orc-5, cyb-1, F20D12.12, seip-1, T02E1.2, sop-3, eif-2Bgamma, W04C9.6, W04C9.2, unc-40, npp-7, dnbp-1,
pdi-6, met-1, C43E11.12, acy-1, T26E3.4, ufd-2, dbt-1, pdr-1, mdt-29, cyk-4, ufd-3, F28C10.3, C05C10.5, nhr-49, mtx-1, dnj-12, K09B11.4, czw-1, R04F11.5, R04F11.2, Y48C3A.20, C04C11.25, natc-1, dnj-22, rps-3,
nos-3, Y53C12B.1, sna-3, F40B5.2, F33H2.8, F33H2.3, C49A9.10, T24B8.3, rde-2, pfd-6, nep-26, mdt-22, clpp-1, intk-1, mdf-2, mrpl-37, lin-38, reps-1, gtf-2F2, Y39B6A.37, smgl-2, Y37E11AM.2, rpl-34, rab-14, ppm-1.H,
nipi-3, tba-7, haf-9, F07H5.13, rpl-13, phb-2, F54D10.5, vps-37, C03A3.2, ppm-2, cdk-11.2, crt-1, clc-23, vps-51, nfki-1, lin-35, F37F2.2, myrf-2, eif-2Bbeta, Y47H9C.8, F57G12.1, Y46E12BL.2, H35B03.2, smg-8, H14E04.2,
ZC13.1, rpl-23A.2, tif-1A, C34B7.1, pdl-1, sar-1, slc-25A42, cfim-1, vbh-1, mrpl-17, edc-4, Y54E10A.6, F10E9.7, F10E9.5, F10E9.4, spe-48, sop-2, kin-4, spgt-1, usp-3, sym-3, rps-6, urm-1, taf-11.3, cts-1,
ucr-1, ddx-15, ego-2, Y53H1C.3, C18B2.4, wbp-4, F56G4.6, F02E9.5, myrf-1, C14B9.3, Y43F8B.2, lgg-2, rbm-7, F56C9.10, Y57G11C.1130, Y20F4.8, mekk-3, nol-56, D2096.7, npp-12, epg-9, T23H2.3, W04C9.4, emb-5, F44E5.4,
thum-1, egas-1, ZC204.13, pcf-11, rpl-21, let-630, hcp-6, C14B9.10, E01B7.2, C06H5.8, snr-2, W08E3.4, swsn-7, enu-3.1, smrd-1, mig-38, F40F11.3, lep-2, Y54G11A.2, ppm-1.G, dagl-2, alh-11, T17H7.7, F13C5.2, spe-15,
Y65A5A.2, rab-19, pash-1, nra-3, Y62E10A.23, Y62E10A.20, epc-1, Y111B2A.12, Y71G12B.35, T10E9.8, T10E9.2, srr-10, rpt-2, clic-1, aps-1, twk-48, rps-11, rpn-9, T06D8.9, slrp-1, ubc-12, rbm-3.2, rbm-3.1, egl-3, cdk-5,
ani-1, pqn-41, lgg-1, hrpf-2, fkb-6, col-71, bli-6, Y49F6B.2, F31D4.2, B0524.6, mrpl-47, mpk-2, kle-2, C29E4.12, rps-9, lsm-1, cls-2, T26G10.1, R107.5, sre-23, nrde-4, eif-3.I, arf-1, abtm-1, Y41E3.1,
xnd-1, smc-5, mnk-1, madf-11, wdr-37, mrpl-40, mppb-1, fem-3, attf-3, F54C4.4, lmtr-3, his-68, his-67, atp-5, alg-5, mgrn-1, R07E4.5, R07E4.3, K05C4.7, dhhc-14, nduv-3, Y73B6BL.29, spr-1, snap-1, vha-3,
vha-11, Y38F2AL.12, samt-1, pqn-21, manf-1, Y56A3A.7, B0284.3, C36B1.9, gfi-3, T14G11.1, M163.8, M163.11, mpc-1, lsm-6, Y57G11C.5, hlh-11, smu-2, Y49F6B.8, sir-2.2, npp-13, gtbp-1, glt-3, K08F4.3, nsun-1, cox-4,
mcm-7, immt-1, hpo-18, figl-1, daf-14, T28B11.1, T27A3.8, pbs-1, K08D12.3, C09E9.1, Y55F3BR.1, nasp-2, C50B6.3, strm-1, idhb-1, cic-1, F09C8.2, W02B3.3, rpb-3, pas-4, eor-2, sup-35, rpl-30, ran-5, praf-3

Factor: ceh-82 (Homeobox domain-containing protein)
